# endoplasmic reticulum to Golgi vesicle-mediated transport

Organism: Danio rerio
Source: Gene Ontology annotations
Aspect: biological process
Evidence codes: IBA biological aspect of ancestor; IEA electronic annotation; IMP mutant phenotype; ISS sequence or structural similarity

The directed movement of substances from the endoplasmic reticulum (ER) to the Golgi, mediated by COP II vesicles. Small COP II coated vesicles form from the ER and then fuse directly with the cis-Golgi. Larger structures are transported along microtubules to the cis-Golgi.

Genes annotated directly (7):
- klhl12 (kelch like family member 12): involved in, ISS
- mppe1 (metallophosphoesterase 1): involved in, IEA; ISS
- pef1 (penta-EF-hand domain containing 1): involved in, ISS
- scfd1 (sec1 family domain containing 1): acts upstream of or within, IMP PMID:27851892
- steep1 (STING1 ER exit protein 1): involved in, ISS; IBA
- surf4 (surfeit 4): involved in, ISS
- yif1b (Yip1 interacting factor homolog B (S. cerevisiae)): involved in, IEA; ISS; IBA

Genes annotated directly: involved in, IEA; IBA (6):
- sec22ba (SEC22 homolog B, vesicle trafficking protein a)
- sec22bb (SEC22 homolog B, vesicle trafficking protein b)
- sec22c (SEC22 homolog C, vesicle trafficking protein)
- yif1a (Yip1 interacting factor homolog A (S. cerevisiae))
- yipf4 (Yip1 domain family, member 4)
- yipf5 (Yip1 domain family, member 5)

Genes annotated directly: involved in, IEA (19):
sec23b, si:dkey-9k7.3, spast, zgc:123321, trappc1, sec31a, trappc2, sec24b, sec24c, sec23a, golt1a, gosr1, golt1ba, trappc2l, sec24d, yipf6, sec24a, sec31b, si:ch211-225b10.3

Genes annotated directly: involved in, IBA (13):
- tmed2 (transmembrane p24 trafficking protein 2)
- stx5al (syntaxin 5A, like)
- bet1 (Bet1 golgi vesicular membrane trafficking protein)
- cog3 (component of oligomeric golgi complex 3)
- tmed6 (transmembrane p24 trafficking protein 6)
- ier3ip1 (immediate early response 3 interacting protein 1)
- lman2 (lectin, mannose binding 2)
- mia3 (MIA SH3 domain ER export factor 3)
- trappc6b (trafficking protein particle complex subunit 6B)
- trip11 (thyroid hormone receptor interactor 11)
- copb1 (coat protein complex I subunit beta 1)
- tmed7 (transmembrane p24 trafficking protein 7)
- sec16a (SEC16 homolog A, endoplasmic reticulum export factor)

Identifier: GO:0006888
Synonyms: anterograde (ER to Golgi) transport; anterograde transport, endoplasmic reticulum to Golgi; anterograde transport, ER to Golgi; anterograde vesicle-mediated transport, endoplasmic reticulum to Golgi; anterograde vesicle-mediated transport, ER to Golgi; endoplasmic reticulum to Golgi transport
Parent terms: is a intracellular transport; is a Golgi vesicle transport
Child terms with annotated genes: COPII-coated vesicle budding (8)
